Human rhinovirus 1A: curated Gene Ontology annotations
Source: UniProt-GOA
Evidence codes: IDA direct assay; ISS sequence or structural similarity

positive stranded viral RNA replication (biological process, GO:0039690)
- P23008 (Genome polyprotein): involved in, ISS

symbiont-mediated suppression of host cytoplasmic pattern recognition receptor signaling pathway via inhibition of RIG-I activity (biological process, GO:0039540)
- P23008: involved in, IDA PMID:19628239

symbiont-mediated suppression of host mRNA export from nucleus (biological process, GO:0039522)
- P23008: involved in, ISS

symbiont-mediated suppression of host translation initiation (biological process, GO:0039606)
- P23008: involved in, ISS

ribonucleoside triphosphate phosphatase activity (molecular function, GO:0017111)
- P23008: enables, ISS

host cell cytoplasm (cellular component, GO:0030430)
- P23008: located in, ISS

host cell nucleus (cellular component, GO:0042025)
- P23008: located in, ISS
